Organism: Homo sapiens
Source: miEAA, miRWalk GO mature

microRNAs (4):
hsa-miR-124-3p, hsa-miR-17-5p, hsa-miR-148b-3p, hsa-miR-335-5p

microRNA set: GO0001839 neural plate morphogenesis
